Familial Chilblain lupus ORPHA:481662
Homo sapiens, Enrichr library Orphanet Augmented 2021

Set type: genes associated with a disease
Resource: http://www.orphadata.org/

Genes (103):
- LSP1 (lymphocyte specific protein 1)
- PHF11 (PHD finger protein 11)
- CCL5 (C-C motif chemokine ligand 5)
- CARD16 (caspase recruitment domain family member 16)
- IL10RB (interleukin 10 receptor subunit beta)
- APOL3 (apolipoprotein L3)
- SAMHD1 (SAM and HD domain containing deoxynucleoside triphosphate triphosphohydrolase 1)
- SP100 (SP100 nuclear body protein)
- STX11 (syntaxin 11)
- VSIR (V-set immunoregulatory receptor)
- IFI44 (interferon induced protein 44)
- B2M (beta-2-microglobulin)
- CCR5 (C-C motif chemokine receptor 5)
- CYTH4 (cytohesin 4)
- TRIM38 (tripartite motif containing 38)
- PSMB9 (proteasome 20S subunit beta 9)
- ADGRE5 (adhesion G protein-coupled receptor E5)
- BTN3A3 (butyrophilin subfamily 3 member A3)
- SELPLG (selectin P ligand)
- ITGB2 (integrin subunit beta 2)
- IFI35 (interferon induced protein 35)
- RAC2 (Rac family small GTPase 2)
- BTN3A1 (butyrophilin subfamily 3 member A1)
- ALOX5AP (arachidonate 5-lipoxygenase activating protein)
- NCF2 (neutrophil cytosolic factor 2)
- BTN3A2 (butyrophilin subfamily 3 member A2)
- PTGER4 (prostaglandin E receptor 4)
- NMI (N-myc and STAT interactor)
- OAS2 (2'-5'-oligoadenylate synthetase 2)
- SASH3 (SAM and SH3 domain containing 3)
- UBA7 (ubiquitin like modifier activating enzyme 7)
- TAGAP (T cell activation RhoGTPase activating protein)
- CASP1 (caspase 1)
- GBP2 (guanylate binding protein 2)
- PARP12 (poly(ADP-ribose) polymerase family member 12)
- SP110 (SP110 nuclear body protein)
- SRGN (serglycin)
- CTSS (cathepsin S)
- TAPBPL (TAP binding protein like)
- APOBEC3G (apolipoprotein B mRNA editing enzyme catalytic subunit 3G)
- CIMAP1B (ciliary microtubule associated protein 1B)
- LAPTM5 (lysosomal protein transmembrane 5)
- IL7R (interleukin 7 receptor)
- FERMT3 (FERM domain containing kindlin 3)
- STING1 (stimulator of interferon response cGAMP interactor 1)
- GMFG (glia maturation factor gamma)
- IRF2 (interferon regulatory factor 2)
- CASP4 (caspase 4)
- FCMR (Fc mu receptor)
- CD300C (CD300c molecule)
- RHOG (ras homolog family member G)
- DOK2 (docking protein 2)
- HCST (hematopoietic cell signal transducer)
- BIN2 (bridging integrator 2)
- FYB1 (FYN binding protein 1)
- NKG7 (natural killer cell granule protein 7)
- NCF4 (neutrophil cytosolic factor 4)
- IRF9 (interferon regulatory factor 9)
- NCF1C (neutrophil cytosolic factor 1C (pseudogene))
- CD68 (CD68 molecule)
- SQOR (sulfide quinone oxidoreductase)
- TAPBP (TAP binding protein)
- PLAAT4 (phospholipase A and acyltransferase 4)
- EVI2B (ecotropic viral integration site 2B)
- GSTK1 (glutathione S-transferase kappa 1)
- GIMAP2 (GTPase, IMAP family member 2)
- TLR1 (toll like receptor 1)
- FLT3LG (fms related receptor tyrosine kinase 3 ligand)
- PARP10 (poly(ADP-ribose) polymerase family member 10)
- S1PR4 (sphingosine-1-phosphate receptor 4)
- TMEM71 (transmembrane protein 71)
- TNFRSF1B (TNF receptor superfamily member 1B)
- SAMD9 (sterile alpha motif domain containing 9)
- TRIM21 (tripartite motif containing 21)
- HCLS1 (hematopoietic cell-specific Lyn substrate 1)
- ARHGAP30 (Rho GTPase activating protein 30)
- MYO1F (myosin IF)
- SAMD9L (sterile alpha motif domain containing 9 like)
- TAP1 (transporter 1, ATP binding cassette subfamily B member)
- FGR (FGR proto-oncogene, Src family tyrosine kinase)
- PARP9 (poly(ADP-ribose) polymerase family member 9)
- GPSM3 (G protein signaling modulator 3)
- RIPK3 (receptor interacting serine/threonine kinase 3)
- PPM1M (protein phosphatase, Mg2+/Mn2+ dependent 1M)
- LPXN (leupaxin)
- PSMB10 (proteasome 20S subunit beta 10)
- TYMP (thymidine phosphorylase)
- TRADD (TNFRSF1A associated via death domain)
- TREX1 (three prime repair exonuclease 1)
- DHX58 (DExH-box helicase 58)
- MLKL (mixed lineage kinase domain like pseudokinase)
- OAS1 (2'-5'-oligoadenylate synthetase 1)
- IRF1 (interferon regulatory factor 1)
- ARHGDIB (Rho GDP dissociation inhibitor beta)
- TNFRSF14 (TNF receptor superfamily member 14)
- STK10 (serine/threonine kinase 10)
- TCIRG1 (T cell immune regulator 1, ATPase H+ transporting V0 subunit a3)
- PSMB8 (proteasome 20S subunit beta 8)
- C3AR1 (complement C3a receptor 1)
- RTP4 (receptor transporter protein 4)
- LGALS9 (galectin 9)
- TIPE2 (TNF alpha induced protein 8 like 2)
- NLRC5 (NLR family CARD domain containing 5)
